Organism: Sus scrofa
Source: Gene Ontology annotations
Aspect: molecular function
Evidence codes: IBA biological aspect of ancestor; IEA electronic annotation

Genes annotated directly (1):
- SLC39A8 (solute carrier family 39 member 8): enables, IBA; IEA

Genes annotated directly: enables, IBA (5):
- SLC39A10 (solute carrier family 39 member 10)
- SLC39A12 (solute carrier family 39 member 12)
- SLC39A14 (solute carrier family 39 member 14)
- SLC39A4 (solute carrier family 39 member 4)
- SLC39A5 (solute carrier family 39 member 5)

Further genes annotated to more specific terms (5):
- SLC4A8 (solute carrier family 4 member 8)
- SLC4A9 (solute carrier family 4 member 9)
- SLC4A7 (solute carrier family 4 member 7)
- SLC4A10 (solute carrier family 4 member 10)
- SLC4A4 (solute carrier family 4 member 4)

GO term: monoatomic cation:bicarbonate symporter activity
Enables the transfer of a solute or solutes from one side of a membrane to the other according to the reaction: monoatomic cation(out) + HCO3-(out) = monoatomic cation(in) + HCO3-(in).
Identifier: GO:0140410
Synonyms: monoatomic cation:hydrogencarbonate symporter activity
Parent terms: is a bicarbonate transmembrane transporter activity; is a solute:monoatomic cation symporter activity
Child terms with annotated genes: sodium:bicarbonate symporter activity (5); zinc:bicarbonate symporter activity (1)
